# Scrapie

Organism: Homo sapiens
Source: Enrichr library Jensen DISEASES
Set type: genes associated with a disease
Resource: http://diseases.jensenlab.org/

Genes (14):
SERF1B ERC1 SSBP1 SNORD3A SCRG1 HSPA13 SPRN LDLRAP1 SERF1A FAS-AS1 SCN2A RPSA LARS1 CIAO3
